# Phenobarbital

Organism: Homo sapiens
Source: Harmonizome dataset CTD Gene-Chemical Interactions
Set type: chemical
Association: gene-chemical associations by manual literature curation
Measurement: association by literature curation

A member of the class of barbiturates, the structure of which is that of barbituric acid substituted at C-5 by ethyl and phenyl groups. (Chemical Entities of Biological Interest Ontology, CHEBI_8069)

Genes (212):
A2M, ABCB1, ABCC1, ABCC2, ABCC3, ABCC4, ABCG2, ABL1, ABTB3, ACHE, ADAMTS17, AHR, ALB, ANXA1, ANXA2, ANXA4, ANXA5, APOA1, APOE, ASS1, BAK1, BAX, BCAT2, BCL2, BCL2L1,
C3, CACNA1I, CASP3, CAT, CCDC134, CCL2, CCL5, CCND1, CCNE1, CCR4, CDC25B, CDC25C, CDK2, CDKN1B, CDKN2A, CES1, CES2, CES3, CHN2, CLSTN2, COX6C, CPS1, CRABP1, CTNNB1, CXCL1,
CXCL10, CXCL2, CYB5A, CYP19A1, CYP1A1, CYP1A2, CYP2A6, CYP2B6, CYP2C19, CYP2C9, CYP2D6, CYP2E1, CYP3A4, DCX, DDX54, DPP10, EFNB2, EGF, EGFR, EPHX1, EXOSC2, F10, F2, F3, F7,
F9, FABP1, FGF1, FLCN, FOS, FOXM1, G6PD, GADL1, GH1, GJB1, GJB2, GLB1, GLUL, GOT1, GPT, GPX1, GRIA2, GSR, GSTA1, GSTA2, GSTA3, GSTA4, GSTA5, GSTM1, GSTM2,
GSTP1, GSTT1, GUSB, HERC3, HGF, HIF1A, HIGD2A, HMOX1, HRAS, IGF2R, IGFBP1, IL10, IL1A, IL1B, IL6, INS, JUN, KCNK1, KEAP1, KRT13, KRT14, KRT17, KRT18, KRT19, KRT5,
KRT8, KYAT1, LARGE1, LEP, LINGO2, LRATD1, MAPK1, MAPK3, MCL1, MDM2, MED1, MGAT3, MGST1, MKI67, MUC2, MYC, NFE2L2, NFKB1, NNMT, NOP16, NQO1, NR1I2, NR1I3, NR3C1, NUDCD3,
OGDH, OTC, PCK1, PCNA, PDRG1, PHB1, PHB2, PON1, POR, PPARA, PPP1R9A, PRICKLE2, PRKAA1, PRKCE, PTGS2, PTPRO, RAF1, RELA, RXRA, SCGB2A2, SEPTIN9, SERPINC1, SIX3, SLC11A2, SLC19A1,
SLC2A1, SLC38A9, SOD1, SPATA21, SRMS, SULT2A1, TBXAS1, TCF4, TGFB1, TGFB2, TGFBR1, TGFBR2, TGFBR3, TMEM132D, TNF, TNFSF11, TNK2, TP53, TRIO, TSHB, TSLIG1, TTLL9, UGDH, UGP2, UGT1A1,
UGT1A4, UGT1A6, UGT2B17, UQCR11, VEGFA, VIM, WDR17, WSCD1, YIF1A, ZEB1, ZEB2, ZSCAN22

Link: http://ctdbase.org/detail.go?type=chem&acc=D010634
